Gene list: LINC02176
Species: Homo sapiens
Database: Enrichr library lncHUB lncRNA Co-Expression
Set type: genes whose expression correlates most with the named gene across public RNA-seq samples
Resource: https://amp.pharm.mssm.edu/lnchub/

Genes (100):
- ELP1 (elongator acetyltransferase complex subunit 1)
- LILRB5 (leukocyte immunoglobulin like receptor B5)
- CYP11A1 (cytochrome P450 family 11 subfamily A member 1)
- CYP21A2 (cytochrome P450 family 21 subfamily A member 2)
- GSTA3 (glutathione S-transferase alpha 3)
- ANKDD1A (ankyrin repeat and death domain containing 1A)
- LYVE1 (lymphatic vessel endothelial hyaluronan receptor 1)
- RNASE11 (ribonuclease A family member 11 (inactive))
- STAR (steroidogenic acute regulatory protein)
- KLHDC8B (kelch domain containing 8B)
- CDCP2 (CUB domain containing protein 2)
- MBOAT7 (membrane bound acylglycerophosphatidylinositol O-acyltransferase MBOAT7)
- ASH2L (ASH2 like, histone lysine methyltransferase complex subunit)
- SCARB1 (scavenger receptor class B member 1)
- SULT2A1 (sulfotransferase family 2A member 1)
- FAM43B (family with sequence similarity 43 member B)
- TRPC5OS (TRPC5 opposite strand)
- MAP3K15 (mitogen-activated protein kinase kinase kinase 15)
- PEG3 (paternally expressed 3)
- PAM16 (presequence translocase associated motor 16)
- SERPINA5 (serpin family A member 5)
- SMIM10L2A (small integral membrane protein 10 like 2A)
- NPTX2 (neuronal pentraxin 2)
- AKR1B1 (aldo-keto reductase family 1 member B)
- IFI27L1 (interferon alpha inducible protein 27 like 1)
- MAMSTR (MEF2 activating motif and SAP domain containing transcriptional regulator)
- MTRNR2L13 (MT-RNR2 like 13 (pseudogene))
- MSMO1 (methylsterol monooxygenase 1)
- MTRNR2L10 (MT-RNR2 like 10 (pseudogene))
- LONP1 (lon peptidase 1, mitochondrial)
- DAND5 (DAN domain BMP antagonist family member 5)
- SLC8B1 (solute carrier family 8 member B1)
- ING2 (inhibitor of growth family member 2)
- NDN (necdin, MAGE family member)
- MGARP (mitochondria localized glutamic acid rich protein)
- CMKLR2 (chemerin chemokine-like receptor 2)
- ACSM3 (acyl-CoA synthetase medium chain family member 3)
- PLBD2 (phospholipase B domain containing 2)
- BLOC1S1 (biogenesis of lysosomal organelles complex 1 subunit 1)
- CYP17A1 (cytochrome P450 family 17 subfamily A member 1)
- PRKACA (protein kinase cAMP-activated catalytic subunit alpha)
- NR0B1 (nuclear receptor subfamily 0 group B member 1)
- ZNF275 (zinc finger protein 275)
- HSPB6 (heat shock protein family B (small) member 6)
- KCNA4 (potassium voltage-gated channel subfamily A member 4)
- CIMIP2B (ciliary microtubule inner protein 2B)
- PORCN (porcupine O-acyltransferase)
- INHA (inhibin subunit alpha)
- SLC35F4 (solute carrier family 35 member F4)
- NR5A1 (nuclear receptor subfamily 5 group A member 1)
- CCBE1 (collagen and calcium binding EGF domains 1)
- NDUFC1 (NADH:ubiquinone oxidoreductase subunit C1)
- WHRN (whirlin)
- BORCS7-ASMT (BORCS7-ASMT readthrough (NMD candidate))
- FGF17 (fibroblast growth factor 17)
- UQCC5 (ubiquinol-cytochrome c reductase complex assembly factor 5)
- BCO2 (beta-carotene oxygenase 2)
- SIRT4 (sirtuin 4)
- MRAP (melanocortin 2 receptor accessory protein)
- GRPEL1 (GrpE like 1, mitochondrial)
- DEXI (Dexi homolog)
- TM7SF2 (transmembrane 7 superfamily member 2)
- GSTA1 (glutathione S-transferase alpha 1)
- CYB5B (cytochrome b5 type B)
- CLRN1 (clarin 1)
- FLYWCH2 (FLYWCH family member 2)
- NAALAD2 (N-acetylated alpha-linked acidic dipeptidase 2)
- ZDHHC19 (zDHHC palmitoyltransferase 19)
- C2CD2 (C2 calcium dependent domain containing 2)
- JAZF1 (JAZF zinc finger 1)
- HCRTR2 (hypocretin receptor 2)
- GNRHR (gonadotropin releasing hormone receptor)
- KLHL4 (kelch like family member 4)
- CCDC69 (coiled-coil domain containing 69)
- CYP11B1 (cytochrome P450 family 11 subfamily B member 1)
- SMIM10L2B (small integral membrane protein 10 like 2B)
- STKLD1 (serine/threonine kinase like domain containing 1)
- MMAB (metabolism of cobalamin associated B)
- FOXO4 (forkhead box O4)
- FDX1 (ferredoxin 1)
- COQ8A (coenzyme Q8A)
- PHETA1 (PH domain containing endocytic trafficking adaptor 1)
- EDA (ectodysplasin A)
- TMEM97 (transmembrane protein 97)
- FDXR (ferredoxin reductase)
- GRAMD1B (GRAM domain containing 1B)
- MTRNR2L5 (MT-RNR2 like 5 (pseudogene))
- AMHR2 (anti-Mullerian hormone receptor type 2)
- MTRNR2L7 (MT-RNR2 like 7 (pseudogene))
- MTFR1L (mitochondrial fission regulator 1 like)
- MYBPC3 (myosin binding protein C3)
- AS3MT (arsenite methyltransferase)
- GSTA5 (glutathione S-transferase alpha 5)
- SIMC1 (SUMO interacting motifs containing 1)
- CLEC4M (C-type lectin domain family 4 member M)
- SIGLEC11 (sialic acid binding Ig like lectin 11)
- TCEAL9 (transcription elongation factor A like 9)
- CSDC2 (cold shock domain containing C2)
- MCF2 (MCF.2 cell line derived transforming sequence)
- EBP (EBP cholestenol delta-isomerase)
